Organism: Sus scrofa
Source: Gene Ontology annotations
Aspect: molecular function
Evidence codes: IBA biological aspect of ancestor; IEA electronic annotation

Genes annotated directly: enables, IBA (47):
- TGFBI (transforming growth factor beta induced)
- PCDHB7
- PCDH11X (protocadherin 11 X-linked)
- LOC110259512
- PCDHA3
- ADAM8 (ADAM metallopeptidase domain 8)
- I3L8B4
- LOC100621701 (protocadherin alpha-C2)
- LOC100624174 (protocadherin beta-16-like)
- CDHR1 (cadherin related family member 1)
- LOC100155738 (protocadherin-8)
- CDHR3 (cadherin related family member 3)
- PCDHGA6
- MSN (moesin)
- LOC110261043
- KIRREL3
- LOC100620540
- FAT4 (FAT atypical cadherin 4)
- CELSR2 (cadherin EGF LAG seven-pass G-type receptor 2)
- RDX (radixin)
- PCDH17 (protocadherin 17)
- PCDHGB1
- I3LDU6
- LOC110259515 (protocadherin beta-5-like)
- LOC100739498 (protocadherin beta-17-like)
- A0A8W4F942
- LOC100514515 (protocadherin beta-5-like)
- PCDH9 (protocadherin 9)
- TJP3 (tight junction protein 3)
- PCDH1 (protocadherin 1)
- PCDH7 (protocadherin 7)
- PCDH12 (protocadherin 12)
- A0A287BAK9
- PCDHB1 (protocadherin beta 1)
- NPHS1
- PCDH20 (protocadherin 20)
- CELSR1 (cadherin EGF LAG seven-pass G-type receptor 1)
- PCDH10 (protocadherin 10)
- CDHR4 (cadherin related family member 4)
- PCDH18 (protocadherin 18)
- HSPG2 (heparan sulfate proteoglycan 2)
- POSTN (periostin)
- KIRREL2
- LOC100512905
- TJP1 (tight junction protein 1)
- DCHS2 (dachsous cadherin-related 2)
- LOC100521779 (protocadherin beta-4)

Genes annotated directly: enables, IBA; IEA (6):
- EZR (ezrin)
- JAML
- PTPN11 (protein tyrosine phosphatase non-receptor type 11)
- CDHR5 (cadherin related family member 5)
- CXADR
- CD226 (CD226 molecule)

Genes annotated directly: enables, IEA (17):
CD1D CDH1 FGG ITGAL ITGB1 ITGB2 ITGB3 JUP LRRC4C NECTIN2 NECTIN3 PKP3 PTPN6 PTPRF SELL SLC14A2 VCAM1

Further genes annotated to more specific terms (169):
S1PR2, PTPRM, CXCL12, CLDN9, VWF, ADAM15, ARVCF, TSPAN4, PTPRJ, COMP, PPIA, DSCAM, MIP, TMIGD1, CDH5, CCN5, CTNND2, NDRG1, CD81, SPP1, CDH22, PROM1, EPCAM, LOC100517427, CLSTN2,
VTN, ITGB1BP1, RPSA, CDH13, LRP12, NECTIN1, ADAM17, CCN3, NINJ1, LAMA5, SELP, PLPP3, MYH9, CDH15, EMP2, ICAM3, FERMT3, CTNND1, P4HB, IGSF9, OLFM4, PVR, LRFN1, FAP, F11R,
DAG1, PTPRB, FBN1, PSEN1, CCN1, TLN2, CD47, CDH12, CCN6, ITGA2B, ITGB5, NUMB, NISCH, SVEP1, CLSTN3, NF2, ITGB4, CNTN6, PTPRT, TNC, ESAM, FN1, CDH18, PKP4, ITGAD,
PTPRO, ICAM5, JAM3, CNTN5, TNN, ITGB7, COL4A3, EMILIN1, SEMA7A, LGALS8, TLN1, LINGO2, P2RX4, CNTN2, CNTN4, FERMT1, ITGA5, ITGBL1, PAPLN, CDH7, PLAUR, ADAM9, FGF1, CDH24, CD200,
THY1, PLXNB3, CDH17, CIB2, CTNNA2, SRC, CTNNB1, PKP2, JAM2, TBC1D2, CDH3, CDH2, ICAM4, CDH6, SYK, CCN2, NEXN, CCN4, NPNT, LRRC4, ITGA10, ITGA11, ICAM2, LOC100512920, CDH9,
ITGA1, CDH19, IBSP, CTNNA3, ITGAV, BCAM, MYOT, LRRC4B, CTNNA1, PKP1, ISG15, DSCAML1, CDH4, ICAM1, CALR, IL1B, MADCAM1, ITGA2, MMP24, CNTN1, IGF2, ITGB6, CDH20, PTN, GLDN,
LAMB1, ANGPTL3, KDR, CD9, S1PR3, F1SNX3, LAMB2, PTPRZ1, GPNMB, THBS1, NFASC, CHL1, DCHS1, FERMT2, NECTIN4, TRPC4, CDH11, NRCAM, CDH10

GO term: cell adhesion molecule binding
Binding to a cell adhesion molecule.
Identifier: GO:0050839
Synonyms: CAM binding
Parent terms: is a protein binding
Child terms with annotated genes: integrin binding (89); cadherin binding (49); cell adhesion mediator activity (57)
